Structure: chorion mesenchyme
Species: Mus musculus
Database: Alliance of Genome Resources curated wild-type expression
Identifier: EMAPA:16266
Parent terms: is a extraembryonic mesenchyme; part of chorion
Aspect: anatomical structure

Genes expressed here (5):
- Ahnak (AHNAK nucleoprotein): (TS12, immunohistochemistry) PMID:14516657
- Bmp2 (bone morphogenetic protein 2): (TS12, RNA in situ) PMID:8898212
- Dnajb6 (DnaJ heat shock protein family (Hsp40) member B6): (TS13, knock-in reporter) PMID:17409114; (TS13, immunohistochemistry) PMID:17409114
- Gcnt2 (glucosaminyl (N-acetyl) transferase 2): (TS12, immunohistochemistry) PMID:1964408
- Mest (mesoderm specific transcript): (TS13, RNA in situ)
